Organism: Rattus norvegicus
Source: Rat Genome Database Pathway Ontology annotations
Evidence codes: ISO sequence orthology

Genes annotated directly (13):
- Abcb1a (ATP binding cassette subfamily B member 1A): ISO from SMPDB; ISO PMID:21048526
- Abcc2 (ATP binding cassette subfamily C member 2): ISO from SMPDB; ISO PMID:21048526
- Abcc3 (ATP binding cassette subfamily C member 3): ISO PMID:21048526
- Abcg2 (ATP binding cassette subfamily G member 2): ISO from SMPDB; ISO PMID:21048526
- Akr1a1 (aldo-keto reductase family 1 member A1): ISO from SMPDB; ISO PMID:19442138; ISO PMID:21048526
- Akr1c3 (aldo-keto reductase family 1, member C3): ISO from SMPDB; ISO PMID:21048526
- Cbr1 (carbonyl reductase 1): ISO from SMPDB; ISO PMID:19442138; ISO PMID:21048526
- Cbr3 (carbonyl reductase 3): ISO from SMPDB; ISO PMID:19442138; ISO PMID:21048526
- Nos3 (nitric oxide synthase 3): ISO from SMPDB; ISO PMID:19442138
- Nqo1 (NAD(P)H quinone dehydrogenase 1): ISO from SMPDB; ISO PMID:19442138
- Ralbp1 (ralA binding protein 1): ISO from SMPDB; ISO PMID:21048526
- Slc22a16 (solute carrier family 22 member 16): ISO from SMPDB; ISO PMID:21048526
- Xdh (xanthine dehydrogenase): ISO from SMPDB; ISO PMID:19442138

Genes annotated directly: ISO from SMPDB (5):
Abcc1, Ndufs2, Ndufs3, Ndufs7, Por

Pathway: doxorubicin pharmacokinetics pathway
The pathway of processing - absorption, distribution, metabolism or elimination - of doxorubicin. Doxorubicin is used as a chemotherapeutic agent for the treatment of various cancers. Its use is limited by the serious cardiotoxic side effects it exerts. Genetic variations can result in changes in the availability of the drug.
Identifier: PW:0001565
Parent terms: is a doxorubicin drug pathway
